Organism: Homo sapiens
Source: KEA3, PhosphoSitePlus 2021 library
Content: substrates from PhosphoSitePlus

Substrates (132):
BORA, WDCP, RAP1GAP, WDR62, BCL2L1, NUAK1, NCAPH2, YAP1, CDC20, ORC2, PCNT, RAPGEF2, CDC25C, IRS1, NUDC, RAD21, RUVBL1, CLASP2, HNRNPU, KIZ, PIN1, BIRC5, MYC, RACGAP1, STK3,
ZMYM2, NOTCH1, TEX14, NEK9, KIF2A, CLIP1, HSF1, CHEK2, CEP68, PINX1, KIF2C, TOP2A, WEE1, PRC1, REST, SUZ12, KLF4, MAD2L1BP, DCTN1, STIL, PRKDC, ANAPC7, MAP2K2, SUGT1, TERF1,
AXIN2, TP53BP1, NINL, ATXN10, HSPA1B, CDC6, PPP1R7, CCNB1, PRKN, PKMYT1, FBXO5, KDM1A, VIM, OPTN, CDCA5, RAD51, TTK, CDC27, MAP9, SRI, RBBP8, TSC1, CDC23, CASP8, SNCB,
RAN, IKBKB, CENPQ, SUN1, PAX3/FOXO1, NPM1, KIF2B, MTHFR, TNKS, NEDD1, CTNNB1, PARP10, PTPN1, YY1, GORASP1, CIP2A, CLSPN, BRCA2, SNCA, PLEKHG6, TOPORS, KNL1, MAP2K1, USP16, FOXM1,
DVL2, KAT7, STK38, RSF1, BRF1, BRCA1, CDC25B, MRE11, GTSE1, ANAPC1, RIOK2, SVIL, KMT2E, NCAPD3, ERCC6L, FADD, CCNT1, MAD1L1, TRIOBP, CEP55, CDC16, CENPU, PTEN, MDC1, CEP192,
BUB1B, LRRK1, ANAPC4, TP73, PPP6R2, ESPL1, MDM2

Kinase: PLK1 (polo like kinase 1)
